# RP11-353B9.1

Organism: Homo sapiens
Source: miEAA, NPInter mature

microRNAs (1):
hsa-miR-106a-3p
